Organism: Drosophila melanogaster
Source: ChIP-Atlas target genes
Method: ChIP-seq peaks within 1 kb of the transcription start site, averaged over public experiments; at most 1,000 genes are listed

Genes ranked by mean peak score (1000):
Tpst, CG46311, spirit, CG12065, Set2, CG1998, egl, CG13560, CG13917, esc, RpL22, mub, Klp98A, Lk6, smash, Mpcp2, CG43246, Jasper, CG15528, Cbl, Dd, CG1486, N, betaCOP, glec,
CG42340, CG3918, CG11788, CG10444, Eip63E, RpL30, Sxl, eIF3k, r-l, dmrt93B, HisRS, CG6470, Bx, CG18011, eIF2Bepsilon, Ocrl, aus, CG5273, dome, Ubqn, Eaf, Meltrin, LysRS, Hecw, trbd,
dmt, Wdr62, CG33096, CG33095, tty, fliI, wcy, CG4949, Taf1, Ets97D, CG32301, cindr, Ugt316A1, Sfxn2, Tlk, Rala, c12.2, c12.1, hang, AnxB11, CG6621, CycB3, Khc-73, jar, Glo1,
brv3, Pi4KIIIalpha, Ulp1, Cnx99A, p47, eas, yrt, cib, mib1, xmas, baz, Baldspot, Sin3A, Amph, HIPP1, CG3634, wnd, csw, AMPdeam, Nadk1a, alt, CG7655, CG2218, CG15533, CG13970,
Scgbeta, CG17202, omd, flfl, Svil, trx, stmA, Pits, shot, CG9018, ACXD, Tm1, mbt, Cad87A, CG31211, atms, Ufd1, NaPi-III, CG6153, CCT4, ro, T48, Ipp, Gss2, Gss1,
Dpit47, Adf1, Usp47, DnaJ-1, Tis11, alpha-Man-Ia, CG2909, Gbeta76C, CG8765, Lkb1, CG9588, DJ-1alpha, CG9344, ast, S, pll, TfIIA-L, CG44088, Socs36E, CG17681, inc, CG1637, CG9875, CG3500, RpL7,
Ripalpha, RhoGEF3, Galphai, CG14411, CG14408, Tsp42Ee, Tsp42Ed, stx, ras, mim, CheB42c, drongo, Spn, FBXO11, CG13430, BORCS7, sta, dsh, BTBD9, Atg8a, CG9356, CG8135, BBIP1, lute, Spec2,
RpL13A, Dph4, Drat, Cyt-b5, RpL37-1, RpL37A, spg, Apc, CG5721, Zip88E, CG14864, l(2)34Fd, Rab14, CG3626, Boot, CG34376, CG34288, Pde9, CG14721, cic, tmod, beta-PheRS, PAN2, AIMP1, Ero1L, Glys,
atl, Syx18, P5cr-2, CG5823, Smg6, blw, CG42260, RpS11, crb, CG5715, Plc21C, CG3548, ATPsynF, CG9630, xit, Nf-YC, IntS6, CG6073, Rtel1, CG34130, LTV1, mats, Nop56, CG34423, dia,
Rhau, Rm62, Sulf1, SREBP, Gyc76C, CG42637, Bre1, drpr, cn, CanB2, cyst, Tnks, RASSF8, CG13192, Itgbn, CG42238, cdm, Vps28, bigmax, Hmu, smg, CG5087, CG15650, ari-1, fwd,
CG7518, CG44194, CG17327, nudC, CG9674, Cdk12, CG5886, CG14545, CG7326, Dora, Strip, Gtpx, tzn, eIF2alpha, CG3698, tacc, CG33144, GC1, CG12213, dre4, Osbp, CrebB, pnut, HemK1, cnc,
Septin1, eIF3d1, mbc, Nup98-96, wdb, SAK, CG32264, CG2202, scrib, plum, CG6966, kuk, Keap1, H, bbc, schlank, Spt6, CG32537, CG32536, CG8939, CG8675, pins, Su(var)3-3, fidipidine, csul,
Cyt-c-p, CG5913, Map205, mh, CG6324, lace, Spt, CG8243, MED19, CG7430, CG8093, CG11808, S6KL, CG6961, msl-3, BBS1, UQCR-Q, TfIIEalpha, Ypel, ATPsyndelta, CG1620, scra, CG1360, CG3744, CG31381,
CG11089, zpg, Rexo5, SdhB, Rab21, Coa7, Ube4B, Ets96B, CG5805, CG31637, MFS10, CG32638, CG15717, smo, CG17078, put, His4r, Sap-r, CG3662, Cks30A, Ziz, Obp28a, prage, Adar, dom,
CG30394, Elp1, Csk, CG31457, GILT2, Jupiter, CG14710, Sar1, msps, tea, CG1513, srl, QIL1, CG2059, CG1677, dgo, Prosbeta5, PpV, mfrn, Gp93, TAF1B, Invadolysin, kri, S6k, CG32679,
CG17841, Srrm234, CG7974, Vta1, CG7970, Cisd2, Brd8, Gem2, rod, pygo, CG42814, CG42813, jumu, Upf2, CG1571, chb, sp3, MFS16, CG34203, RpL14, Nelf-E, Vamp7, Sting, Smox, Crtc,
promL, kel, CG17746, Nnf1a, HnRNP-K, TBC1D5, CG33791, CG18170, CG12104, Ire1, Mrm2, Hsc70-5, CG8531, CG14657, flw, Psf3, Lmpt, Rnf146, rdgBbeta, HBS1, CG12025, ash1, Taf6, NtR, GM130,
Galk, CG5068, Sik3, CG42855, simj, RpS26, Nup44A, ACC, Mical, CG3909, Vang, CG8516, Tbc1d8-9, CG32436, atos, Khc, CG33017, CG34250, cno, lig, CG17977, Abl, Zwilch, CG1542, Swip-1,
EMC5, Usp15-31, Ack-like, Tango9, wapl, Wee1, car, Grip84, Hira, ORY, nuf, Pex19, puml, TTLL12, pod1, C3G, wuho, Top3beta, Snoo, CG7231, PAN3, CG32486, Mat1, CG12219, Pp2B-14D,
CG9171, Sos, CG16888, htt, RIOK2, GlnRS, pps, Dip-C, kermit, Lpin, CG11050, polo, RpL11, SNF4Agamma, CG5013, CG31441, CG17721, Arfip, kkv, CG1172, kra, Ten-a, SecS, Cpes, CG5569,
NHP2, brun, CG2614, crok, CG6583, RhoU, Naxe, mRpL13, TMEM216, Cks85A, CG10602, Rpn9, Hmgcr, cos, Dhx15, Fancd2, arr, Pdrg1, Pal1, Mef2, Egm, Uev1A, Membrin, mora, nan,
fy, emb, Vps4, CG7772, Git, Elp2, Polr3A, Cdc5, CG1233, Hsp60A, AdipoR, qkr54B, Tes, CG7332, sgl, vimar, CG30156, CG17002, p23, Sil1, spdi, CG13365, CG5026, Su(var)3-7, Ravus,
msl-2, ND-PDSW, ea, Lasp, Dab, CG6236, CG43954, Nup75, MED9, CG42518, CG12123, Gapdh1, PolZ1, TM9SF4, Larp4B, Dronc, CG6685, Unc50, CG8043, CG11755, CG34199, CG16868, Txl, CG10576, JMJD6,
Muted, CG7071, Dcr-2, RpL17, Tango6, Nak, RpL3, CG6693, CG11906, PPP4R2r, CG2887, RanGAP, Hs2st, Men-b, CG6051, CG14441, CG14440, gnu, bsf, Ntf-2r, tex, Vsp37A, WASp, Hydr1, CG18659,
CG34355, Ino80, Aptx, CG16989, mRpS16, cg, RfC38, CG4751, CG12084, pcs, CG3808, pum, Fsn, Dp, stas, Tctp, SdhC, kst, Drsl6, Drsl1, plx, Rab23, Fib, CG3085, Acadvl,
gig, ZnT63C, CG14968, CG12054, Kdm5, Tsp26A, CSN7, Unc-76, CG16903, CG9801, Nasp, CD98hc, Past1, JMJD7, CG10738, snRNP-U1-C, hyd, gukh, CycA, TSG101, Setd3, CG11444, ATPsynC, zda, Rop,
Ras64B, Mvd, CG3894, CG12848, CG10561, CG6654, CG4210, mor, Hel89B, bocks, CG8312, Wdr81, RpL24, CG16957, CG31223, Adss, Tbce, mys, fs(1)h, rgr, Lnpk, GCS2alpha, dlg1, RpS23, fax,
Serinc, Tom40, Chchd3, Myo31DF, CG6094, SmD2, CG18048, rux, MCTS1, CG4586, zip, uzip, ZnT77C, ND-39, Drak, raskol, CG8173, CG7101, sax, Nop17l, TppII, ND-MWFE, glu, ChLD3, Surf6,
RhoGAP92B, CG17816, ArgRS-m, CG1371, alpha-Man-Ib, Pdhb, CG5196, OstDelta, CG14488, LRP1, CG14757, mus301, Setx, Rac1, Acat2, RabGGTa, Nep7, CG4951, stl, CycB, jub, CG31122, WRNexo, Nup43, Ilk,
Trmt112, Rab26, Pc, ZnT49B, CG8778, sigmar, l(2)dtl, mle, Src42A, rg, CG32767, CG15465, CG33090, Cdc7, CG3226, Hmt-1, rush, fzy, cni, CG9281, CG15601, RhoGAP19D, CG1812, Os-C, Nup54,
CG43204, kcc, Nap1, Echs1, Poc1, Root, CG13605, CG9107, Pect, CG16972, Uba1, mRpS30, Paf-AHalpha, CG6700, oxt, CG13807, CG3651, dod, CG32473, CG18870, Pglym78, CG11882, CG9799, Adsl, Or67b,
Cyp40, Su(var)2-HP2, Sec61beta, mRpL48, CG17660, CG17600, CG17598, RNF220, CG45049, tgo, CG7065, vas, solo, TfIIS, CG10492, Prx3, RpS4, alphaTub84B, Tailor, scu, Swt1, cort, Nse1, Syx1A, mldr,
Rpt4, mRpS21, Droj2, Grip71, Faf2, CG7110, CG10859, shrb, Prp38, Slbp, Rpn2, CG6607, DCTN5-p25, Bmcp, tapas, msn, RpL8, elm, MED27, Cp110, CG12576, Frl, CG3625, CG13484, Set8,
CG7728, CG6664, Taf12, SCaMC, Ho, dpr19, CG33303, mRpL55, cdi, ATPsynD, PolQ, CG16935, CG13344, CG5532, CG11300, mRpS6, Cip4, CG6923, CG43062, sra, Bin1, e(y)3, Rcd-1, gpp, Dmtn,
Lrch, CLIP-190, retm, frj, grau, CG9346, mRpL15, CtIP, cmb, CG6420, CG14244, Ogdh, Not11, IntS1, bun, tefu, Hsc70-4, Tsp96F, SppL, CG8230, CG14985, sgll, CG2993, Sema1b, HPS4,
Letm1, Ir60b, CG30467, Tapdelta, ck, CG33679, Vhl, CG9067, EndoA, CG14292, Nf1, GlcAT-I, Atox1, rictor, Vav, Mcr, Bsg, Med, CycG, NUCB1, ewg, CG3777, Top1, RpS12, Adk2,
spel1, CG9986, lark, eco, DNAlig1, DCP1, MAPk-Ak2, CG42699, CG32409, MBD-like, AP-1mu, CanA-14F, CG13014, Pms2, c11.1, CG7506, Syngr, CG30484, siz, CG10581, Tbc1d15-17, CG11617, Brr2, CG10516, CG30195,
CG2852, Rpn1, Cerk, Mul1, casp, CG8401, Aldh-III, Sap130, Atg1, Rab6, Phae1, RpL23, CG13531, dco, sgg, CG10011, Iswi, CG33672, Mvk, Syb, kin17, Rim2, cyr, CG2116, neur,
hyx, CG7536, Ada3, CG18259, RpLP0, CG7130, kdn, ND-B17, roq, RhoGAP68F, ND-SGDH, Cul1, CG12159, unc-5, UbcE2H, CG31636, Ube4A, Rpp30, Elp5, CG1275, Sdc, Sara, oaf, Slh, mus81,
Urm1, CG3704, Vps16B, CG8089, CG7544, HP5, Evi5, ric8a, puf, ash2, Sec31, Gos28, Cpsf73, mts, Rack1, Ufl1, CG1943, LSm7, BuGZ, CG2321, CG2006, LRR, Coq9, CG30496

Factor: M1BP (Motif 1 Binding Protein)
